Set: anion transmembrane transport (GO:0098656)
Species: Saccharomyces cerevisiae
Database: YeastEnrichr library GO Biological Process 2018
Set type: genes annotated to a Gene Ontology biological process

Genes (14):
- MRX21 (Mrx21p)
- PHO84 (phosphate transporter PHO84)
- JEN1 (monocarboxylate/H+ symporter)
- PHO91 (Pho91p)
- PHO90 (SPX domain-containing inorganic phosphate transporter)
- GEX2 (glutathione exchanger)
- HUT1 (UDP-galactose transporter HUT1)
- GEX1 (glutathione exchanger)
- YEA4 (Yea4p)
- PHO87 (SPX domain-containing inorganic phosphate transporter)
- FET3 (ferroxidase FET3)
- GIT1 (Git1p)
- FTR1 (high-affinity iron permease FTR1)
- TPC1 (thiamine transporter TPC1)
